Compound: Salbutamol sulfate
Species: Homo sapiens
Database: DSigDB
Evidence: approved drug, PubChem bioassay activity

Targets (1):
- PTGER2 (prostaglandin E receptor 2)
